guanine catabolic process
Rattus norvegicus, Gene Ontology annotations

The chemical reactions and pathways resulting in the breakdown of guanine, 2-amino-6-hydroxypurine, a purine that is one of the five main bases found in nucleic acids and a component of a number of phosphorylated guanosine derivatives whose metabolic or regulatory functions are important.

Identifier: GO:0006147
Synonyms: guanine breakdown; guanine catabolism; guanine degradation
Parent terms: is a purine nucleobase catabolic process; is a guanine metabolic process
Aspect: biological process
Evidence codes: IBA biological aspect of ancestor; IDA direct assay; IEA electronic annotation; ISO sequence orthology

Genes annotated directly (4):
- Gda (guanine deaminase): involved in, IEA; IBA; ISO
- Xdh (xanthine dehydrogenase): acts upstream of or within, IDA PMID:3443108 | involved in, IDA PMID:3443108; IEA; ISO
- Urad (ureidoimidazoline (2-oxo-4-hydroxy-4-carboxy-5-) decarboxylase): involved in, ISO
- Urah (urate (5-hydroxyiso-) hydrolase): involved in, IEA
